Infralimbic area, layer 2/3
Mus musculus, Enrichr library Allen Brain Atlas

Set type: genes expressed above or below the brain average in a brain structure
Resource: http://www.brain-map.org/

Up-regulated or higher (301):
Efna4, Prdm1, Nudt15, Neurog2, Pglyrp3, Zfp786, Or51d1, Cercam, Kank1, Wdr27, Dnajc5g, Fbxl7, Klhl32, Pot1a, Ydjc, Fer1l5, Gadl1, Ddr2, Igsf21, Rac2, Yy1, Sh2d6, Nhlrc3, Wdr70, Or10a2,
Bbs1, Nr1h4, Agbl3, Cep170, Gsx2, Gabpa, Crabp1, Bpifa2, Ipo5, Gdf5, Nat8b-ps, Cxcl12, Ulk3, Kcng2, Phf13, Tmem54, Ccnyl1, Sirpb1a, Sec61b, Gpr65, Tmem64, Hnf1a, Htr7, Aqp8, C4ORF17,
C9ORF116, KIAA2026, Srd5a2, Pm20d2, Tarbp2, Magohb, Tfpi2, Rapsn, Tfap2e, Adamts13, Trip13, Lgals12, ZNF43, Gpat3, E4f1, Cldn7, Gprc5a, Tekt3, Thra, Tmem240, Tshr, Slc1a7, Tox, Gdpd4, TAS2R10,
Man2b2, Ppara, Lipt1, Ptpn1, Iqck, Six5, Ghrl, KIF4A, Clec4a2, Neurog3, Asb12, C1d, Pnpla5, Rorc, Cr2, Selenov, Plpp7, Pdcl2, Plekha3, Vac14, Ube2e1, Usp37, TMEM110-MUSTN1, Neu4, Zdhhc1,
Lrrc19, Casp4, Marchf7, Mbd4, Gata1, Slc7a7, Figla, Prpsap1, Il20rb, Golga4, Tec, Neil2, Nudt16, Ugt2a1, C1qtnf6, KIAA0040, Kcnh6, Smndc1, Ly9, Tpo, Ppwd1, Nfkb2, Rab8b, Ugt2b5, Calcrl,
Aipl1, Cdh16, Zfp2, Pnma5, Sfrp4, Rer1, Dnmt3l, Hivep1, Zfp524, Cdkn2a, OR7C1, Fscn2, Zfyve21, Fzd10, Higd1c, Arsi, Cst6, Zmynd15, Grk5, Krtap15-1, Ripk4, Spag5, Nup205, Entpd8, Kiss1,
Fgf4, C3ORF67, Gbx1, Mov10l1, Or56a3, Clec7a, Tbk1, Wwox, Fxyd5, Rab44, Gabrr1, SLCO1A2, Trpm1, Nedd1, Gemin6, Abcb11, Med11, Ncapg2, Plpp5, Or52b2, Or2t6, Nr0b2, Dedd, Asb4, Slc13a2,
Dcst1, Gpr141, Dpys, Sema4d, R3hdml, Hoxb4, Trim21, Ap1m2, Ehf, Tfr2, Dedd2, Ankrd17, Tceanc, Sox11, Epcam, Guf1, Gjb4, Upf3b, Slc11a1, Bak1, Prr15l, C1ORF162, Shmt2, Dnajb9, Tmem40,
Cdk2, Pemt, Pum1, Mbip, Slc15a4, Pbk, Ceacam20, Fzd6, Prps1l1, Hephl1, Prss45, C16ORF78, Ccl5, Vgll2, C18ORF21, Ppp1r35, Nup210l, Pla2g4c, Tmem175, Rpl7l1, Gprc6a, Fgfbp1, Helt, Trem1, C14ORF180,
Ppp3r2, Btg4, Il36a, Lyzl1, Serpina12, Or52l1, CYP2C9, Cox15, Slc25a41, Nubpl, Bard1, Ambp, Sox6, C5ORF45, Prdm6, Mmp21, Clec1a, Liph, Wif1, Psma8, Knl1, Bst1, Gadd45g, Tdrd6, Snapc5,
Ankrd1, Gatc, Matcap1, Chmp6, Dytn, Kank3, Tmem63c, Tprg1, Hrh1, Dusp23, Igbp1, Mtx2, Chrna2, Prom1, ZNF839, Nr5a1, Dyrk1a, Kntc1, Zkscan14, Csn3, Gabrr2, Cxadr, S100a6, Smpx, Ikzf4,
Irak1bp1, Cpa4, Gng4, Otx1, Mctp1, Dntt, Dpp4, Igsf1, Polr2k, Rnf183, Polr1h, Ninj2, Ets2, Slc12a1, CYP21A2, Cpsf4l, Tmprss15, Aldob, Eri1, Npc1l1, Slc35f2, LOC100505767, Tbc1d14, Uxt, Myot,
Fcer1g

Down-regulated or lower (300):
Fam20a, Fzd9, Agmat, Efcab9, Fshb, Kcnj10, Icam4, Marchf2, Mtf1, Nup43, Cubn, Qprt, Mtus1, Stard9, Hes7, Ephx3, Krt27, Ube2r2, Nxn, CCDC169-SOHLH2, Il6st, Spag6, Nexn, Tssk3, Pnpla7,
Cox6b2, Slc16a6, Bmp15, Nkapl, Exosc3, Zfp609, Calml4, Hpn, Zfp92, Zdhhc20, Cdkn2d, Ldoc1, Ofd1, Ifng, Rabep2, CXORF21, Trim28, Med6, Tat, Tie1, Ltbp3, Nhlh2, Spink5, Zcwpw2, Tsfm,
Gbp7, Zfp521, Antxr1, Slc27a2, Nudt12, Sdsl, Wrn, Kazald1, Gfi1b, Il33, Map3k6, Clic6, Slc6a9, Ube2f, Zfp512, Pcolce2, C8b, Tmprss4, Rwdd4a, Slc7a13, Hgsnat, Hcn2, Pirb, Grk1, Ppfibp2,
Rhbdf2, Pno1, Mcc, Fhdc1, Dpy19l4, Cited1, Mcat, Arhgap9, Slc29a1, Dbx1, Gdf9, Xpo4, Nxph4, Cpb1, Fam89b, Csrp3, Crip3, Pou2af1, Rgs1, Slc39a8, Fnta, Adgrg3, Guca1b, Csgalnact2, Epha1,
Rspo4, Aif1l, C7ORF34, Clcnka, Cyp26b1, Lamtor2, Tmem154, Ccdc54, Pgm3, Stard10, C17ORF50, Nr2e3, Stat1, Rhod, Ly75, C2cd2, Spag4, Fbxo2, Lamb2, Trim29, Cachd1, Slc16a14, Baz2b, Slc17a3, Artn,
Slc43a1, Dennd1b, Cad, Cmtm5, Ggt1, Grap, Ptprcap, Zfp423, Prox2, Slc34a2, Impg1, Smo, Spz1, Gpld1, Rbms3, Lama1, Commd5, Adam11, Als2cl, Cln6, Ccdc63, Aspa, C11ORF54, Crot, Sdr9c7,
Vsig8, Lias, Ttll3, Card9, Zcchc4, Cd40, Igfals, Prss42, Dram2, Sncg, Lrguk, Nfkbie, Mdk, Nup37, Grhpr, Eci2, Lox, Slc2a5, Gpam, Aga, Limk1, Fcgbp, Washc4, Abhd3, Adgre5,
Pla2g4b, C12ORF66, Dtx3l, Pomc, Cfap57, Yipf2, Elovl1, Kif13b, C1ORF194, LOC100652824, Chrm2, Thg1l, Dmc1, Kif26b, Afp, Scx, Nfkbib, Gbp4, C6ORF211, Krt18, Clca1, Lif, Gckr, Blmh, Or4m1,
Mex3a, Prss36, Slc4a2, Ddx60, Heca, Ikzf2, Atp13a4, Tex101, Ush1c, Adpgk, As3mt, Megf11, Apeh, Rcan3, Pnma3, G3bp1, Cyp2r1, G0s2, Cysltr1, Cep350, Pfas, Orc3, Ube2i, Gfra4, Cog8,
Bcl2l14, Dhrs3, Svopl, Tgif1, Pdk3, Igf2bp3, Greb1, Vat1, OR51T1, Kank2, Snx31, Galr1, Rabl2, Gsta3, Tbrg4, Prr15, Adipor2, OR1S1, Pskh1, Prss41, Nuak2, Timm17b, Lpp, Ube2d2a, Ephb4,
Fbxo5, Gpr18, N4bp2, Gcnt3, Elovl5, Wdr72, Cdh22, Macrod1, Htra2, Znhit6, Tekt4, Prodh2, Slc25a45, Fntb, Isoc1, Prpf4, Adap2, Otx2, Ctsk, Ciao1, Rbpms2, Oxnad1, Dpy19l2, Gpsm3, Atp7b,
Nat1, Dnaaf19, Dpf2, Ttc34, Pglyrp1, Rhog, Jpt2, Btd, C11ORF65, Ak8, C14ORF37, Esrp2, Gucy2f, Cela2a, Cidec, Wnt1, Ampd2, Pdc, Exosc4, Ccdc137, Ears2, Sgo1, Ap4b1, Prss58, Mrps35
